# proximal dendrite

Organism: Xenopus tropicalis
Source: Gene Ontology annotations
Aspect: cellular component
Evidence codes: IBA biological aspect of ancestor

The dendrite of the dendritic tree that is closest to the neuronal cell body (the soma).

Genes annotated directly (1):
- gigyf2 (GRB10 interacting GYF protein 2): is active in, IBA

Identifier: GO:1990635
Parent terms: is a dendrite
